Organism: Homo sapiens
Source: ChEA3 tissue library, fibroblast
Content: genes co-expressed with the factor in samples of this tissue

Co-expressed genes (300):
KB-1042C11.1, OR7E104P, C1QTNF3-AMACR, SLC22A10, SNX18P10, TFAP2B, RP11-472I20.6, MTCO2P11, COX7BP2, OR7E13P, CHAT, CNTN3, SNX27, RP11-1099M24.8, PGBD1, CYCSP11, RP11-476B13.2, CTD-3148I10.9, ANKRD65, MYL7, SULF1, AC009238.6, RP11-540B6.2, RNF38, RTN4RL1,
ENPP5, CNGA4, GPAT2, RPS23P4, TRGV8, IKZF2, FGF17, RIMKLBP2, HS6ST3, LRIT3, LEFTY2, BOLA3P3, SORCS1, TPD52L1, PHYHIPL, RP11-397J20.1, RNASEH2CP1, KDM4C, GABBR1, CCKBR, KLRC4, DIO3, PLPPR1, XG, FAM184A,
MELTF, LMX1B, COL6A4P2, DOK5, RAB41, THSD7B, TSC2, SNX18P25, RGS7BP, HSP90AB4P, KCNH5, BLZF2P, CALCR, OSTN, EN1, CDH18, SOX17, SEMA3E, RP11-303G3.6, STAT4, BEX1, RP11-219H23.1, ROR2, CER1, RP11-98J23.2,
CRABP2, EOMES, ATP6V1G2, HMGCS2, MORN5, RP13-492C18.2, CFAP44, NUDT4, RP11-231C14.4, DSCAM, CLVS2, ALDH9A1, FBXL21P, HTR2A, SPOCK1, TMEM100, UTS2, LEFTY1, RERGL, RPL23AP20, ZBBX, HLF, RP11-810D13.1, FAM13C, B3GALNT1P1,
MYH7, RAB3A, PLCL2, RP11-40A7.2, ANKRD6, CLCN5, KCTD12, CTD-2089O24.2, ANGPTL1, ABCD2, CTD-2535P7.1, GATA4, MYL2, LILRP2, SELENOWP1, RP11-345F18.1, CXCR4, EDA, VN1R12P, MMP15, ABAT, RP11-101E19.7, NPPA, CYP26A1, OR2J1,
OR8H2, MGARP, SPAG6, RPSAP22, MYOM2, TBX18, RP11-676F20.2, AC002543.2, FAM171A2, FZD5, SNAP25, RP11-51I5.1, VIT, NTF6B, RP11-747H7.1, RP11-10F11.2, RP1-69B13.2, PRAMEF32P, HMGB3P17, PEBP1P3, SLC5A9, GSC, RP11-347C12.8, APLP2, RP11-204E4.4,
MIA3, OOSP1, HTR1E, MARCHF11, SOX5P1, OR52P1, KCNH8, OR8K1, CYP2C44, OR5H6, TRBV5-7, IGF1, HEPH, GYG1P3, LEUTX, MTCO1P54, OR5AP2, SGCG, SLC47A1P1, ANKRD62P1, KIAA0753, ADAMTSL1, OR11G2, RP11-211N8.6, GJA8,
SNRPBP1, DDX39AP1, OR52K1, OR1E3, CDY15P, RP11-68D16.1, RP11-588F10.1, NMNAT1P1, RP11-511P7.4, CTBP2P3, ZNF847P, RP11-553L6.3, PRAMEF29P, IGHV3-63, RARRES2P6, RP11-169D4.3, VN1R7P, AGGF1P9, IGHV3-79, TRIM51DP, AC144838.3, RP11-20E23.1, RP1-139D8.6, RP11-452J6.2, RPRM,
RP11-134L4.2, HSF5, CTD-2593A12.2, RP11-583F2.6, RP11-216L13.21, GASK1B, AC005794.1, AC073091.2, OR4B2P, OR2U1P, SERPINI1, RP11-529P9.1, IGKV1OR1-1, PIGFP3, VENTXP3, DPPA5P1, RP5-874C20.6, CD1A, IGHVIII-26-1, AC018696.1, RP11-169K19.1, RP11-928F19.3, GAPDHP16, HSPB1P1, NLRP9P1,
RP1-261G23.4, IFNA14, NOS2P1, RP11-336N8.1, PRDM15, PCDHA14, HMGN1P11, UBE2G2, VN1R74P, RP11-43A1.1, ABCA12, TMEM121B, GIMAP3P, OR13D1, AMMECR1LP1, FFAR3, RP1-73A14.2, RP11-520H14.1, AC092162.2, RP11-632K21.6, IGHVIII-76-1, XXBAC-BPGBPG34I8.1, RP11-80F22.8, RP11-308N19.5, PDE6H,
AC005033.6, BRSK1, MB, RPS28P8, TMEM225, RP11-643N23.1, RP3-405J10.2, PGAM1P13, FXYD6P2, RP11-40H19.1, VN1R8P, RNASE12, TBC1D3P3, HMGB3P16, TMEM202, RP11-652G5.1, C1DP5, RP11-547L9.1, PPP3R2, GCNT1P4, RIMBP2, WFDC9, C3orf85, RP11-179H18.8, RPL23AP56,
PLEKHB1, CXADRP2, NCBP2, PITPNM1, RP11-428I12.1, FAM171A1, AC007322.1, AC009950.1, RP4-576H24.2, COX6CP4, RP11-690I21.3, RP11-436P7.1, AF241726.2, PRMT5P1, MUC22, KIFAP3, MYH6, TRIM64DP, RP11-288C17.1, RAB28P4, ALPK3, PRY2, RP11-332O19.2, BCKDHB, B3GALNT2P1

Transcription factor: PITX2 (paired like homeodomain 2)
